# rpy-1

Organism: Caenorhabditis elegans
Source: WormEnrichr library PPI Hubs BioGRID 2018
Set type: interaction partners of the named gene

Genes (28):
uso-1, C39D10.7, mua-3, ndub-10, C06A6.2, Y119C1A.1, siah-1, abi-1, thum-1, eif-2Balpha, cpr-6, atp-5, sqst-2, E04F6.6, C16B8.2, nhr-114, vab-19, ham-2, nhr-12, tbc-17, strd-1, rabi-1, lst-1, D1054.5, Y42H9AR.1,
rps-18, wve-1, K10D3.4
